Set: cellular response to interleukin-4
Species: Homo sapiens
Database: Harmonizome dataset GO Biological Process Annotations 2025
Description: Any process that results in a change in state or activity of a cell (in terms of movement, secretion, enzyme production, gene expression, etc.) as a result of an interleukin-4 stimulus. (Gene Ontology, GO_0071353)
Link: http://amigo.geneontology.org/amigo/term/GO:0071353
Set type: biological process
Association: gene-biological process associations from curated gene annotations
Measurement: association by literature curation

Genes (14):
DCSTAMP, GATA3, IL4, IL4R, JAK1, JAK3, LEF1, RUFY4, SHPK, STAT5A, STAT6, TCF7, XBP1, XCL1
